Gene set: GOBP_REGULATION_OF_VOLTAGE_GATED_SODIUM_CHANNEL_ACTIVITY
Species: Mus musculus
Database: MSigDB 2026.2.Mm, GO biological process
Description: regulation of voltage-gated sodium channel activity
Exact source: GO:1905150

Members (7):
Scn1b Fgf12 Tmem168 Kcnq1 Gper1 Fgf13 Kif5b
